Set: telomere maintenance via recombination
Species: Homo sapiens
Database: Harmonizome dataset GO Biological Process Annotations 2023
Description: Any recombinational process that contributes to the maintenance of proper telomeric length. (Gene Ontology, GO_0000722)
Link: http://amigo.geneontology.org/amigo/term/GO_0000722
Set type: biological process
Association: gene-biological process associations from curated gene annotations
Measurement: association by literature curation

Genes (10):
ERCC1, ERCC4, NSMCE2, PTEN, RAD50, RAD51, RAD51D, SMC5, SMC6, XRCC3
